pernicious anemia
Mus musculus, Alliance of Genome Resources disease annotations

A nutritional deficiency disease that is characterized by a decrease in red blood cells due to malabsorption of vitamin B12, has symptom fatigue, pallor, shortness of breath, glossitis, ataxia, and/or paresthesia, has material basis in atrophic gastritis, autoimmune disorder affecting the production or function of intrinsic factor, and/or genetic factors.

Identifier: DOID:13381
Synonyms: Addison's anaemia; Addison's anemia; Addison anemia; Addisons anemia; Biermer's anaemia; Biermer's anemia
Parent terms: is a vitamin B12 deficiency; is a megaloblastic anemia
Child terms with annotated genes: congenital intrinsic factor deficiency (1)
Evidence codes: IEA electronic annotation

Associated genes (1):
- Cblif (cobalamin binding intrinsic factor): implicated via orthology, IEA based on CBLIF (Hsa)
